# Linoleic acid metabolism

Organism: Danio rerio
Source: FishEnrichr library KEGG 2019
Set type: genes taking part in a curated pathway

Genes (17):
pla2g10 si:ch211-214p16.3 pla2g6 pla2g4f.2 si:ch73-55i23.1 pla2g4f.1 pla2g1b pla2g3 pla2g4ab pla2g12a proca1 rarres3l cyp3a65 pla2g4aa cyp2p7 pla2g12b cyp2p8
